Gene list: Hyperkalemic periodic paralysis
Species: Homo sapiens
Database: Enrichr library Rare Diseases GeneRIF ARCHS4 Predictions
Set type: genes associated with a disease
Resource: https://www.ncbi.nlm.nih.gov/gene/about-generif

Genes (200):
ABLIM2, ABRA, AC013461.1, ACHE, ACTA1, ACTN2, ACTN3, ADPRHL1, ADSS1, AGL, ALPK3, AMPD1, ANKRD2, ANKRD23, APOBEC2, ART1, ART3, ASB10, ASB11, ASB15, ASB2, ASB5, ATP2A1, BIN1, C10orf71,
CA3, CACNA1S, CACNB1, CACNG1, CALML6, CAND2, CASQ1, CAVIN4, CH17-472G23.4, CKM, CKMT2, CLCN1, CLIC5, CLTCL1, CMYA5, COQ8A, CORO6, COX6A2, CSRP3, DCAF6, DDIT4L, DES, DHRS7C, DUSP13B, DUSP26,
DUSP29, DYRK1B, ENO3, FBP2, FBXO40, FHL1, FHL3, FITM1, FXYD1, FYCO1, GAMT, GPD1L, GYS1, HHATL, HJV, HRC, HSPB2-C11orf52, HSPB6, HSPB8, IDI2, JPH1, JPH2, KBTBD12, KCNJ12, KLHL31,
KLHL34, KLHL38, KLHL40, KLHL41, LDB3, LDHD, LMCD1, LMOD2, LRRC14B, LRRC2, LRRC20, LRRC39, MACROD1, MAMSTR, MB, MSS51, MUSTN1, MYADML2, MYBPC1, MYBPC2, MYF6, MYH1, MYH2, MYH7, MYL1,
MYL11, MYL3, MYLK2, MYLK4, MYO18A, MYO18B, MYOM1, MYOM2, MYOM3, MYOT, MYOZ1, MYOZ3, MYPN, NEB, NOS1, NRAP, NT5C1A, OBSCN, OPTN, PACSIN3, PADI2, PDE4DIP, PDLIM3, PEBP4, PERM1,
PFKFB1, PFKM, PGAM2, PGM1, PHKA1, PLCD4, PLPP7, PPDPFL, PPP1R27, PPP1R3A, PPP1R3C, PRKAG3, PROB1, PTP4A3, PYGM, RAD23A, RBM24, RP11-451G4.2, RP11-766F14.2, RPL3L, RPL7P3, RTN2, RYR1, SCN4A, SEMA6C,
SGCA, SGCG, SH3BGR, SHISA4, SLC25A4, SLN, SMCO1, SMPX, SMTNL1, SMTNL2, SMYD1, SNTA1, SPEG, SRL, SRPK3, STAC3, STBD1, STYXL2, SVIL, SYNM, SYNPO, SYNPO2L, SYPL2, TACC2, TBX15,
TCAP, TCEA3, TMEM38A, TMEM52, TMOD4, TNNC1, TNNC2, TNNI1, TNNI2, TNNT1, TNNT3, TPM2, TRDN, TRIM54, TRIM63, TTN, TXLNB, UCP3, UNC45B, USP13, VGLL2, WI2-1896O14.1, XIRP2, YBX3, YIPF7
